Influenza A virus (A/Udorn/307/1972(H3N2)): curated Gene Ontology annotations
Source: UniProt-GOA
Evidence codes: IDA direct assay; IPI physical interaction; ISS sequence or structural similarity; TAS traceable author statement

double-stranded RNA binding (molecular function, GO:0003725)
- NS (Non-structural protein 1): enables, TAS PMID:17079289

identical protein binding (molecular function, GO:0042802)
- M (Matrix protein 2): enables, IPI with UniProtKB:P0DOF5 PMID:19590009; enables, IPI with UniProtKB:P0DOF5 PMID:20689043
- NS: enables, IPI with UniProtKB:P03495 PMID:24582435

protein binding (molecular function, GO:0005515)
- NS: enables, IPI with UniProtKB:O95639-1 PMID:18725644; enables, IPI with UniProtKB:P05161 PMID:20133869; enables, IPI with UniProtKB:Q9UII4 PMID:20133869

signaling receptor binding (molecular function, GO:0005102)
- NS: enables, IPI with UniProtKB:O95786 (part of symbiont-mediated suppression of host cytoplasmic pattern recognition receptor signaling pathway via inhibition of RIG-I activity; part of symbiont-mediated suppression of host innate immune response) PMID:17079289

signaling receptor inhibitor activity (molecular function, GO:0030547)
- NS: enables, IDA (part of symbiont-mediated suppression of host cytoplasmic pattern recognition receptor signaling pathway via inhibition of RIG-I activity; part of symbiont-mediated suppression of host innate immune response; has input UniProtKB:O95786) PMID:17079289

symbiont-mediated suppression of host cytoplasmic pattern recognition receptor signaling pathway via inhibition of RIG-I activity (biological process, GO:0039540)
- NS: involved in, IDA PMID:17079289

symbiont-mediated suppression of host innate immune response (biological process, GO:0052170)
- NS: involved in, IDA PMID:17079289

host cell cytoplasm (cellular component, GO:0030430)
- PA (Protein PA-X): located in, ISS

host cell nucleus (cellular component, GO:0042025)
- PA: located in, ISS
